# PMC5263239-mmc2.xls-ML2 - MLL-AF6-Spreading Targets Gene Names 38 Unique KMT2A

Organism: Homo sapiens
Source: Enrichr library Rummagene transcription factors
Set type: gene sets mined from supplementary tables of open-access papers
Resource: https://rummagene.com/

Genes (34):
ADAMTS19, APOLD1, ARID2, CD69, CDK13, CLEC2D, CPEB2, DACH1, DYNLT5, EMB, FAM169A, FOXP1, FRY, JMJD1C, MBNL1, MEF2C, MYB, MYO6, NPAS3, PARP8, PTPRK, RBMS1, REEP3, RNF220, RUNX2,
SATB1, SENP6, SSPN, SUPT3H, SYDE2, TCF4, TRPS1, ZEB2, ZNF521

Study: PMC5263239
